Cell type: Hepatoblasts, Olfactory bulb
Species: Mus musculus
Database: singleCellBase
Papers: Investigating higher-order interactions in single-cell data with scHOT
Tissue: Olfactory bulb

Markers, PMID 32661426 (1):
- Sall4 (spalt like transcription factor 4)
